Peptoclostridium acidaminophilum: curated Gene Ontology annotations
Source: UniProt-GOA
Evidence codes: EXP inferred from experiment

thioredoxin-dependent peroxiredoxin activity (molecular function, GO:0140824)
- prxU (Selenocysteine-containing peroxiredoxin PrxU): enables, EXP PMID:11501765

plasma membrane (cellular component, GO:0005886)
- tupA (Tungstate-binding protein TupA): located in, EXP PMID:11292832
